negative regulation of catalytic activity
Drosophila melanogaster, Gene Ontology annotations

Any process that stops or reduces the activity of an enzyme.

Identifier: GO:0043086
Synonyms: down regulation of enzyme activity; down-regulation of enzyme activity; down-regulation of metalloenzyme activity; downregulation of enzyme activity; negative regulation of enzyme activity
Parent terms: is a negative regulation of molecular function; is a regulation of catalytic activity
Child terms with annotated genes: negative regulation of kinase activity (1); negative regulation of oxidoreductase activity (1)
Aspect: biological process
Evidence codes: ISS sequence or structural similarity

Genes annotated directly (1):
- CG6179 (uncharacterized protein): involved in, ISS

Further genes annotated to more specific terms (1):
- PXo (P[[i]]-sensitive XPR1 orthologue)
